Organism: Homo sapiens
Source: miEAA, miRPathDB GO Biological process mature

microRNAs (13):
- hsa-miR-31-5p
- hsa-miR-22-3p
- hsa-miR-214-3p
- hsa-miR-148a-3p
- hsa-miR-152-3p
- hsa-miR-492
- hsa-miR-21-5p
- hsa-miR-200c-3p
- hsa-miR-486-5p
- hsa-miR-145-5p
- hsa-miR-182-5p
- hsa-miR-205-5p
- hsa-miR-193a-3p

microRNA set: negative regulation of cell-matrix adhesion
